Organism: Homo sapiens
Source: Human Phenotype Ontology gene annotations

Genes with this phenotype in their diseases (1):
- PUS7 (pseudouridine synthase 7): intellectual developmental disorder with abnormal behavior, microcephaly, and short stature (OMIM:618342, 1/3)

Phenotype: Overjet
An abnormal anteroposterior extension of the maxillary teeth beyond the plane of the mandibular teeth upon jaw closure.
Identifier: HP:0011095
Synonyms: Abnormality of horizontal incisor relationship; Protrusion of upper teeth in front of lower teeth
Parent terms: is a Tooth malposition
